Organism: Homo sapiens
Source: Harmonizome dataset Pathway Commons Protein-Protein Interactions
Set type: interacting protein
Association: protein-protein associations from low-throughput or high-throughput protein-protein interaction data
Measurement: association by data aggregation

Genes (5):
CLGN ERLEC1 KDM4A SKP1 UBC

Gene list: FBXL4
F-box and leucine-rich repeat protein 4. This gene encodes a member of the F-box protein family, which are characterized by an approximately 40 amino acid motif, the F-box. F-box proteins constitute one subunit of modular E3 ubiquitin ligase complexes, called SCF complexes, which function in phosphorylation-dependent ubiquitination. The F-box domain mediates protein-protein interactions and binds directly to S-phase kinase-associated protein 1. In addition to an F-box domain, the encoded protein contains at least 9 tandem leucine-rich repeats. The ubiquitin ligase complex containing the encoded protein may function in cell-cycle control by regulating levels of lysine-specific demethylase 4A. Alternative splicing results in multiple transcript variants. [provided by RefSeq, Jul 2013] (NCBI Entrez Gene Database, 26235)
Link: http://www.ncbi.nlm.nih.gov/gene/26235
